Organism: Homo sapiens
Source: ChEA3 tissue library, urinary
Content: genes co-expressed with the factor in samples of this tissue

Co-expressed genes (300):
CIC, PKD1P6, PRR12, KMT2B, SCAF1, PKNOX2, ZNF574, ZNF598, ZC3H4, ZNF703, SETD1B, EEF1A1P2, FKBP4P6, LMTK1, INSM1, SLC25A1P3, PRRC2A, NBPF17P, ESRRAP1, TNRC18, GJD2, ADIPOR1P2, ACTBP8, TUBBP1, EIF4A1P7,
NPM1P14, FEM1AP2, GBP1P1, AC002069.5, PBX2P1, TNRC18P3, BICC1, FSCN1P1, RPL4P5, NXT1P1, ZNF282, AC009299.5, RBM20, RP11-2C24.5, RP11-274J2.1, RNPS1P1, LRFN1, RP11-90H3.1, AJM1, FOXD1, FAM90A14, MAP3K10, PRR18, DYRK1B, CASKIN1,
DNAJB5P1, RPL7AP73, CTB-33G10.1, AC003006.7, KIF26A, CEP57L1P1, CAPN15, HSPA8P8, BRD1, YY1, RP11-627K11.1, RP11-41L14.1, DOT1L, AC037459.4, RPL27AP5, GAPDHP2, KSR1P1, PHB1P11, FBRSL1, TUBB8P4, CTD-2571E19.3, GBX2, ARHGDIA, RPL7P54, TMEM240,
RP11-710M11.1, P2RY11, AC006538.4, NBPF25P, MBD3, SOCS7, SMIM45, HMGB1P48, CDC42SE1, PARP1P1, RP1-309K20.6, FCGR2A, NTN3, FOXO3B, MKNK2P1, AP000354.2, NF1P5, EEF1A1P8, GPSM1, METTL8P1, PRELID3BP6, WIZ, LRP3, SAMD1, SDK2,
TBPL2, HMGB2P1, AC093698.1, HNRNPLP2, HNRNPFP1, EEF1GP5, RPS26P28, MKRN4P, RP5-1107A17.2, RP11-125H8.1, ATP5F1AP3, KCTD15, RP3-347M6.2, RPSAP46, RPS2P52, PPP1R26P1, AC012354.8, FAM90A5, CHCHD2P6, GSC2, ERICH3, TLE3, FOXB1, MAPK8IP2, CTD-2033A16.2,
DRD4, PAK4, RSPH6A, HMX1, RP11-296P7.4, H2AC3P, RP3-469D22.1, TUBBP10, RP11-476M19.1, RPS2P6, GJC2, RP11-395C17.1, FASTK, TCF3, CTD-2375G15.1, RP11-424C20.2, RP11-12D5.5, NHP2P2, RPS2P45, GNG13, BCORL1, NBPF13P, FBRS, HSP90AA4P, URB2,
RPL5P7, DUSP8, RP11-254A17.1, RP11-296L22.7, FAM90A8, CCDC166, PAICSP6, FBXL19, BCLAF1P1, RP11-552E4.2, FAM90A9, SEPTIN7P4, RP11-278L15.6, ZNF787, ZNF807P, RP6-186E3.1, RP11-227D13.2, RP11-578F21.10, RP11-206P5.2, GRIN3B, RP11-166J5.1, AC002310.13, RP11-261C10.8, ZFP64P1, ACTG1P16,
ELK2AP, SH2B2, RP5-1128N12.2, AL050303.12, KCNJ18, POM121L3P, SEPTIN7P5, MNX1, EPHA8, POM121L8P, WBP1LP6, NUTF2P8, RP11-356O22.4, PROB1, AC003002.4, RP11-447H19.1, ETF1P1, PHB1P3, CBARP, RPSAP4, KRT18P17, HNRNPCL3, FBXL14, RPL7AP30, KIF4B,
FRMD8P1, SCAND3, AC011530.4, RP11-713C19.2, RP11-528A10.1, BHLHA9, RP11-561B11.1, RPL9P18, KRT18P42, RPSAP2, KMT2D, ZNF646, BRD3, TNRC18P2, PIEZO1P2, RP11-496I2.4, MED26, RPSAP10, SPHAR, TCAF1P1, FAM171A2, FEM1AP1, ATP1A3, HCFC1, RCC2P7,
HSP90AA2P, RP11-6K23.1, DUS3L, RFX1, ISL2, ZXDA, NOXO1, SETSIP, HOMER2P2, ATF4P4, VRK3, TESK1, MAP1S, RP11-483K5.2, RP11-1378G18.1, ACTN4P1, ZNF142, ADGRL1, RP11-377D9.1, TLX3, FZD8, SETD1A, PRRC2B, ZNF865, RP11-289I10.2,
BTF3P4, CDC20P1, KRT18P25, AC007969.5, HERC2P10, CHERP, CTU1, CCT6P4, AC098826.4, ZNF536, PGAM1P9, PGGT1BP2, RPL21P127, LPCAT2BP, RP11-889L3.1, BCAR1P1, SBF1, NPM1P33, TMEM105, GUCA1B, RP5-827C21.1, EIF4BP8, LMTK2, YAP1P1, RPL3P8,
AC103564.6, BAHCC1, LHFPL4, FKRP, BAK1P2, RP11-274J15.2, RP11-14K2.1, OSTF1P1, RP5-837M10.1, RP11-533F5.2, AC127383.1, FAM90A3, AC090958.1, AC092170.1, TSC22D4, CSK, RP11-361F15.5, XRCC6P2, RPL5P1, KRT8P13, RPS2P48, RPL32P31, FMR1, ZNF219, APC2

Transcription factor: SKI (SKI proto-oncogene)
